Organism: Rattus norvegicus
Source: miEAA, GO Annotations indirect mature

microRNAs (10):
- rno-miR-212-3p
- rno-miR-145-5p
- rno-miR-132-3p
- rno-miR-144-3p
- rno-miR-351-5p
- rno-miR-21-3p
- rno-miR-21-5p
- rno-miR-26a-5p
- rno-miR-26b-5p
- rno-miR-216a-5p

microRNA set: cellular response to ethanol (GO:0071361)
